Breast_Schuetz06_101genes
Homo sapiens, GeneSigDB

Supplementary table 3. Gene list 

Tissue: Breast
Study organism: Human
Platform: Affymetrix array (custom)
Source paper: PMID 16707453, SuppTable31

Genes (75):
TMED5, DEFB1, AUTS2, HOOK1, GALNT7, GPR87, SLC19A2, TM4SF1, CLDN3, DTNA, DSC3, TBC1D8, SLC1A4, ABHD11, ATP6V0A4, ELAPOR1, ISOC1, MYB, ABCD3, FAM234B, TBX3, PDZK1IP1, AREG, DST, RAPGEF5,
SERPINA1, MDK, ERBB3, CEBPD, IER5, MAST4, CADPS2, PLK2, MRPS30, ERBB4, LRBA, EPN3, PRKAR2B, FGFR3, TJP3, PTPRF, IL20RA, KRT14, PDCD4, CELSR1, ASNS, ACADSB, PEX7, SLC27A2, GDF15,
SORT1, SCNN1A, GRB14, MMP10, ABAT, LAMA3, ANXA9, OPN3, XBP1, MYO6, KIAA0040, ALDH3B2, MLPH, RAB11FIP1, ACTG2, CELSR2, PROM1, PERP, SHANK2, ZDHHC11, VAV3, STC2, DNAJC12, WFS1, MAGED2
